Relations of Homo sapiens CDC6 in MSigDB transcription factor motif sets, through Pathway Commons

CDC6 has its expression controlled by E2F1 [PMID 9520412, 9778043, 17531812]; E2F4 [PMID 9520412, 9778043, 17531812]; RB1; TFDP1 [PMID 9520412, 9774682, 9778043, 11719808, 12411495, 14633988 and 2 more]; TFDP2 [PMID 9520412, 9774682, 9778043, 11719808, 12411495, 14633988 and 2 more].